Organism: Candida parapsilosis CDC317
Source: Gene Ontology annotations
Aspect: molecular function
Evidence codes: IEA electronic annotation

Genes annotated directly (1):
- CPAR2_103400 (uncharacterized protein): enables, IEA

GO term: Glc3Man9GlcNAc2 oligosaccharide glucosidase activity
Catalysis of the exohydrolysis of the non-reducing terminal glucose residue in the mannosyl-oligosaccharide Glc(3)Man(9)GlcNAc(2).
Identifier: GO:0004573
Synonyms: mannosyl-oligosaccharide glucosidase (processing A-glucosidase I) activity; trimming glucosidase I
Parent terms: is a alpha-glucosidase activity
